Set: mmu-miR-374c-5p
Species: Mus musculus
Database: Enrichr library miRTarBase 2017
Set type: experimentally supported targets of a microRNA
Resource: http://mirtarbase.mbc.nctu.edu.tw/

Genes (27):
- Gbp7 (guanylate binding protein 7)
- Magec2 (MAGE family member C2)
- C2cd3 (C2 calcium-dependent domain containing 3)
- Ndufaf4 (NADH:ubiquinone oxidoreductase complex assembly factor 4)
- Tead3 (TEA domain family member 3)
- Dimt1 (DIM1 rRNA methyltransferase and ribosome maturation factor)
- Senp5 (SUMO/sentrin specific peptidase 5)
- Six6 (sine oculis-related homeobox 6)
- Adcyap1r1 (adenylate cyclase activating polypeptide 1 receptor 1)
- Sec61b (SEC61 translocon subunit beta)
- Hao1 (hydroxyacid oxidase 1, liver)
- Ceacam1 (CEA cell adhesion molecule 1)
- Mfsd11 (major facilitator superfamily domain containing 11)
- Pde4dip (phosphodiesterase 4D interacting protein (myomegalin))
- Rwdd4a (RWD domain containing 4A)
- Rassf10 (Ras association (RalGDS/AF-6) domain family (N-terminal) member 10)
- Ccdc169 (coiled-coil domain containing 169)
- Trim2 (tripartite motif-containing 2)
- Pdxk (pyridoxal (pyridoxine, vitamin B6) kinase)
- H1f3 (H1.3 linker histone, cluster member)
- Kcnmb2 (potassium large conductance calcium-activated channel, subfamily M, beta member 2)
- Rassf5 (Ras association (RalGDS/AF-6) domain family member 5)
- Elovl5 (ELOVL fatty acid elongase 5)
- Mphosph9 (M-phase phosphoprotein 9)
- Ogfod1 (2-oxoglutarate and iron-dependent oxygenase domain containing 1)
- Ptgr2 (prostaglandin reductase 2)
- Gfra2 (glial cell line derived neurotrophic factor family receptor alpha 2)
